# MP_DECREASED_LYSOSOMAL_ENZYME_SECRETION

Organism: Mus musculus
Source: MSigDB 2026.2.Mm, Mammalian Phenotype Ontology

production or release of glycoprotein hydrolytic enzymes is decreased compared to normal

Members (7):
Plekhm1, Bloc1s5, Ap3b1, Ap3d1, Bloc1s4, Hps4, Lyst

Exact source: MP:0003173
